# abdominal sternite 7

Organism: Drosophila melanogaster
Source: FlyBase phenotype annotations (phenotypic class, or the anatomical structure affected)

Any abdominal sternite (FBbt:00004477) that is part of some abdominal segment 7 (FBbt:00000028).

Genes whose perturbation gives this phenotype (3):
- Abd-B (Abdominal B): Abd-B<416> (female) PMID:10648236; Abd-B<64> (female) PMID:10648236
- Ibf2 (Insulator binding factor 2): Ibf2<GS16482> (female limited) PMID:24502977; Ibf2<GSV17> (female limited) PMID:24502977
- ph-d (polyhomeotic distal): ph-d  (female) PMID:28305632

Identifier: FBbt:00004805
Parent terms: is a abdominal sternite; part of adult abdominal segment 7
